# positive regulation of transcription by RNA polymerase I

Organism: Dictyostelium discoideum
Source: Gene Ontology annotations
Aspect: biological process
Evidence codes: IBA biological aspect of ancestor; IEA electronic annotation

Any process that activates or increases the frequency, rate or extent of transcription mediated by RNA polymerase I.

Genes annotated directly (4):
- DDB_G0285875 (BP28, C-terminal domain-containing protein): involved in, IBA
- dhx33 (DEAD/DEAH box helicase): involved in, IBA
- utp15 (U3 small nucleolar ribonucleoprotein): involved in, IBA
- wdr75 (U3 small nucleolar ribonucleoprotein): involved in, IEA; IBA

Further genes annotated to more specific terms (1):
- pwp1 (WD40 repeat-containing protein)

Identifier: GO:0045943
Synonyms: positive regulation of transcription from Pol I promoter; positive regulation of transcription from RNA polymerase I promoter; up regulation of transcription from RNA polymerase I promoter; up-regulation of transcription from RNA polymerase I promoter; upregulation of transcription from RNA polymerase I promoter
Parent terms: is a regulation of transcription by RNA polymerase I; is a positive regulation of DNA-templated transcription
Regulates: positively regulates transcription by RNA polymerase I
Child terms with annotated genes: positive regulation of transcription of nucleolar large rRNA by RNA polymerase I (1)
